Disease: visceral leishmaniasis
Species: Caenorhabditis elegans
Database: Alliance of Genome Resources disease annotations
Description: A leishmaniasis that is the most severe form of the disease caused by protozoan parasites of the Leishmania genus, resulting in the infection of the internal organs such as liver, spleen and bone marrow. The symptoms include fever, weight loss, and an enlarged spleen and liver.
Identifier: DOID:9146
Synonyms: black fever; infection by visceral leishmaniasis; kala azar
Parent terms: is a bone disease; is a splenic disease; is a liver disease; is a leishmaniasis
Evidence codes: IEA electronic annotation

Associated genes (5):
- skn-1 (BZIP domain-containing protein;Protein skinhead-1): marker via orthology, IEA based on NFE2L2 (Hsa)
- sknr-1 (BZIP domain-containing protein): marker via orthology, IEA based on NFE2L2 (Hsa)
- smf-1 (NRAMP-like transporter smf-1): implicated via orthology, IEA based on SLC11A1 (Hsa)
- smf-2 (NRAMP-like transporter smf-2): implicated via orthology, IEA based on SLC11A1 (Hsa)
- smf-3 (NRAMP-like transporter smf-3): implicated via orthology, IEA based on SLC11A1 (Hsa)
